microRNA set: TEP1
Species: Homo sapiens
Database: miEAA, miRTarBase mature

microRNAs (36):
hsa-miR-4713-5p, hsa-miR-4430, hsa-miR-122-5p, hsa-miR-3120-5p, hsa-miR-2116-3p, hsa-miR-4638-5p, hsa-miR-6812-3p, hsa-miR-150-5p, hsa-miR-4284, hsa-miR-1301-5p, hsa-miR-532-3p, hsa-miR-6502-5p, hsa-miR-367-5p, hsa-miR-744-3p, hsa-miR-143-5p, hsa-miR-4766-5p, hsa-miR-3135b, hsa-miR-4423-5p, hsa-miR-6501-5p, hsa-miR-6805-3p, hsa-miR-484, hsa-miR-1267, hsa-miR-146a-3p, hsa-miR-16-5p, hsa-miR-4288,
hsa-miR-504-3p, hsa-miR-5698, hsa-miR-632, hsa-miR-6888-3p, hsa-miR-5691, hsa-miR-3652, hsa-miR-6499-3p, hsa-miR-1231, hsa-miR-6741-3p, hsa-miR-3194-3p, hsa-miR-1307-3p
